Phenotype: megacolon
Species: Mus musculus
Database: Mouse Genome Informatics, Mammalian Phenotype annotations of single-gene genotypes
Description: extreme dilation of the colon
Identifier: MP:0002731
Synonyms: giant colon
Parent terms: is a abnormal colon morphology; is a dilated large intestine
Child terms with annotated genes: aganglionic megacolon (6)

Genes whose perturbation gives this phenotype (19):
- Anp32b (acidic nuclear phosphoprotein 32 family member B): Anp32b<tm1Mak>/Anp32b<tm1Mak> PMID:21636789
- Edn3 (endothelin 3): Edn3<ls>/Edn3<ls> PMID:14138974
- Kif26a (kinesin family member 26A): Kif26a<tm1.1Noh>/Kif26a<tm1.1Noh> PMID:19914172
- Araf (Araf proto-oncogene, serine/threonine kinase): Araf<tm1Mmc>/Araf<tm1Mmc> PMID:8805280; Araf<tm1Mmc>/Y PMID:8805280
- Nup35 (nucleoporin 35): Nup35<m1Apb>/Nup35<m1Apb> PMID:27427419
- pbdl: pbdl/pbdl
- Srpk3 (serine/arginine-rich protein specific kinase 3): Srpk3<tm1b(KOMP)Wtsi>/Y
- Gdnf (glial cell line derived neurotrophic factor): Gdnf<tm1Lmgd>/Gdnf<+> PMID:11774071
- Sls: Sls/Sls
- Sall4 (spalt like transcription factor 4): Sall4<tm1Ryn>/Sall4<+> PMID:16790473; Sall4<tm2Ryn>/Sall4<+> PMID:16790473
- Dact1 (dishevelled-binding antagonist of beta-catenin 1): Dact1<tm1.1Bnrc>/Dact1<tm1.1Bnrc> PMID:19701191
- Ednrb (endothelin receptor type B): Ednrb<WS4>/Ednrb<WS4> PMID:11773966; Ednrb<s-l>/Ednrb<s-l> PMID:5917257; Ednrb<tm2(rtTA)Tilg>/Ednrb<tm3(tetO)Tilg> PMID:10591209; 8 more
- Slc9a3 (solute carrier family 9 (sodium/hydrogen exchanger), member 3): Slc9a3<tm1Ges>/Slc9a3<tm1Ges> PMID:9662405
- Gnai2 (G protein subunit alpha i2): Gnai2<tm1Lbi>/Gnai2<tm1Lbi> PMID:8613481
- Tlx2 (T cell leukemia, homeobox 2): Tlx2<tm1Sjk>/Tlx2<tm1Sjk> PMID:9176491; Tlx2<tm1Htno>/Tlx2<tm1Htno> PMID:9259577; Tlx2<tm1.1(cre)Rpk>/Tlx2<tm1.1(cre)Rpk> PMID:15803212
- Sox10 (SRY (sex determining region Y)-box 10): Sox10<Dom>/Sox10<+> PMID:6512238; Sox10<tm2(rtTA)Weg>/Sox10<+> PMID:15493017; Sox10<tm1Weg>/Sox10<+> PMID:11156606; 4 more
- Ihh (Indian hedgehog): Ihh<tm1Amc>/Ihh<tm1Amc> PMID:10821773
- Tmem248 (transmembrane protein 248): Tmem248<tm1.1(KOMP)Vlcg>/Tmem248<tm1.1(KOMP)Vlcg>
- Ppia (peptidylprolyl isomerase A): Ppia<em1(IMPC)Mbp>/Ppia<em1(IMPC)Mbp>

Further genes annotated to more specific terms (2):
- Aebp2 (AE binding protein 2)
- Ret (ret proto-oncogene)
